# base-excision repair (GO:0006284)

Organism: Danio rerio
Source: FishEnrichr library GO Biological Process 2018
Set type: genes annotated to a Gene Ontology biological process

Genes (24):
- apex1 (apurinic/apyrimidinic endodeoxyribonuclease 1)
- apex2 (apurinic/apyrimidinic endodeoxyribonuclease 2)
- dna2 (DNA replication helicase/nuclease 2)
- hmga1b (high mobility group AT-hook 1b)
- hmga2 (high mobility group AT-hook 2)
- huwe1 (HECT, UBA and WWE domain containing E3 ubiquitin protein ligase 1)
- mpg (N-methylpurine DNA glycosylase)
- mre11a (MRE11 homolog A, double strand break repair nuclease)
- neil1 (nei-like DNA glycosylase 1)
- neil3 (nei-like DNA glycosylase 3)
- nthl1 (nth-like DNA glycosylase 1)
- ogg1 (8-oxoguanine DNA glycosylase)
- polb (polymerase (DNA directed), beta)
- pold1 (polymerase (DNA directed), delta 1, catalytic subunit)
- pole (polymerase (DNA directed), epsilon)
- recql4 (RecQ helicase-like 4)
- rpa3 (replication protein A3)
- si:ch211-141o9
- usp36 (ubiquitin specific peptidase 36)
- usp42 (ubiquitin specific peptidase 42)
- wrn (WRN RecQ like helicase)
- xndc1n (XRCC1 N-terminal domain containing 1, N-terminal like)
- xpa (xeroderma pigmentosum, complementation group A)
- xrcc1 (X-ray repair complementing 1)
